Organism: Mus musculus
Source: Gene Ontology annotations
Aspect: cellular component
Evidence codes: IBA biological aspect of ancestor; IDA direct assay; IEA electronic annotation; IMP mutant phenotype; ISO sequence orthology; ISS sequence or structural similarity

Genes annotated directly (16):
- Ankrd9 (ankyrin repeat domain 9): part of, ISS; ISO
- Arih2: colocalizes with, ISS; IEA; ISO
- Asb2 (ankyrin repeat and SOCS box-containing 2): part of, IDA PMID:19300455
- Asb4 (ankyrin repeat and SOCS box-containing 4): part of, IDA PMID:17636018; IEA; ISO
- Asb7 (ankyrin repeat and SOCS box-containing 7): part of, ISS; IBA; IEA; ISO
- Cul5 (cullin 5): part of, IMP PMID:17974915; IMP PMID:24210661; ISO; ISS; 1 more
- Elob (elongin B): part of, IDA PMID:23897481; IBA; IEA; ISO
- Elobl (elongin B-like): part of, IBA; ISO
- Eloc (elongin C): part of, IDA PMID:23897481; ISS; IEA; ISO
- Klhdc1 (kelch domain containing 1): is active in, IEA; ISO
- Rab40b (Rab40B, member RAS oncogene family): part of, ISO
- Rbx1 (ring-box 1): part of, IEA; ISO
- Rnf7 (ring finger protein 7): part of, IDA PMID:24210661; IDA PMID:32513959; ISO; IBA; 1 more
- Rnf7l (ring finger protein 7 like): part of, IBA; IEA; ISO
- Socs2 (suppressor of cytokine signaling 2): part of, ISS; ISO
- Socs7 (suppressor of cytokine signaling 7): part of, IDA PMID:24210661

Genes annotated directly: part of, ISS; IEA; ISO (6):
- Asb11 (ankyrin repeat and SOCS box-containing 11)
- Asb9 (ankyrin repeat and SOCS box-containing 9)
- Lrrc58 (leucine rich repeat containing 58)
- Pcmtd1 (protein-L-isoaspartate (D-aspartate) O-methyltransferase domain containing 1)
- Rab40c (Rab40C, member RAS oncogene family)
- Spsb3 (splA/ryanodine receptor domain and SOCS box containing 3)

Genes annotated directly: part of, IBA (4):
- Asb16 (ankyrin repeat and SOCS box-containing 16)
- Asb14 (ankyrin repeat and SOCS box-containing 14)
- Lrrc41 (leucine rich repeat containing 41)
- Asb18 (ankyrin repeat and SOCS box-containing 18)

GO term: Cul5-RING ubiquitin ligase complex
A ubiquitin ligase complex in which a cullin from the Cul5 subfamily and a RING domain protein form the catalytic core; substrate specificity is conferred by an elongin-BC adaptor and a SOCS/BC box protein.
Identifier: GO:0031466
Synonyms: CDL5 complex; CRL5 complex; cullin-RING ligase 5
Parent terms: is a cullin-RING ubiquitin ligase complex
